# LYN

Organism: Homo sapiens
Source: Harmonizome dataset MSigDB Cancer Gene Co-expression Modules
Set type: co-expressed gene
Association: gene-gene associations by co-expression of genes across collections of microarray samples
Measurement: gene expression by microarray or RNA-seq

LYN proto-oncogene, Src family tyrosine kinase. This gene encodes a tyrosine protein kinase, which maybe involved in the regulation of mast cell degranulation, and erythroid differentiation. Alternatively spliced transcript variants encoding different isoforms have been found for this gene. [provided by RefSeq, Jul 2011] (NCBI Entrez Gene Database, 4067)

Genes (27):
- CNPY3 (canopy FGF signaling regulator 3)
- WASHC4 (WASH complex subunit 4)
- LAPTM5 (lysosomal protein transmembrane 5)
- HLA-DMA (major histocompatibility complex, class II, DM alpha)
- HLA-DRA (major histocompatibility complex, class II, DR alpha)
- HLA-DMB (major histocompatibility complex, class II, DM beta)
- DAZAP2 (DAZ associated protein 2)
- SYK (spleen associated tyrosine kinase)
- STAT6 (signal transducer and activator of transcription 6)
- LTA4H (leukotriene A4 hydrolase)
- CYBA (cytochrome b-245 alpha chain)
- SNX2 (sorting nexin 2)
- RNASET2 (ribonuclease T2)
- ARPC3 (actin related protein 2/3 complex subunit 3)
- SKAP2 (src kinase associated phosphoprotein 2)
- SERP1 (stress associated endoplasmic reticulum protein 1)
- LYN (LYN proto-oncogene, Src family tyrosine kinase)
- PTPN6 (protein tyrosine phosphatase non-receptor type 6)
- CMTM6 (CKLF like MARVEL transmembrane domain containing 6)
- SP110 (SP110 nuclear body protein)
- GIT2 (GIT ArfGAP 2)
- WAS (WASP actin nucleation promoting factor)
- ERP29 (endoplasmic reticulum protein 29)
- SELL (selectin L)
- MYD88 (MYD88 innate immune signal transduction adaptor)
- LAT2 (linker for activation of T cells family member 2)
- HLA-DRB1 (major histocompatibility complex, class II, DR beta 1)

Link: http://www.broadinstitute.org/gsea/msigdb/cards/GNF2_LYN
